microRNA set: bile acid metabolic process (GO:0008206)
Species: Homo sapiens
Database: miEAA, GO Annotations indirect mature

microRNAs (101):
- hsa-miR-4755-3p
- hsa-miR-4745-3p
- hsa-miR-296-3p
- hsa-miR-33a-5p
- hsa-miR-1266-5p
- hsa-miR-30d-3p
- hsa-miR-7161-5p
- hsa-miR-7151-3p
- hsa-miR-8062
- hsa-miR-449b-3p
- hsa-miR-6822-5p
- hsa-miR-5590-3p
- hsa-miR-4433b-3p
- hsa-miR-6758-5p
- hsa-miR-4705
- hsa-let-7a-5p
- hsa-miR-6891-5p
- hsa-miR-92b-3p
- hsa-miR-4518
- hsa-miR-101-3p
- hsa-miR-193b-3p
- hsa-miR-455-3p
- hsa-miR-5196-5p
- hsa-miR-4703-3p
- hsa-miR-6783-5p
- hsa-miR-32-5p
- hsa-miR-3934-3p
- hsa-miR-4284
- hsa-miR-3173-3p
- hsa-miR-6504-3p
- hsa-miR-548u
- hsa-miR-662
- hsa-miR-4271
- hsa-miR-30e-3p
- hsa-miR-769-5p
- hsa-miR-4747-5p
- hsa-miR-138-2-3p
- hsa-miR-141-5p
- hsa-miR-6760-3p
- hsa-miR-2355-3p
- hsa-miR-4710
- hsa-miR-4753-5p
- hsa-miR-6768-3p
- hsa-miR-676-3p
- hsa-miR-6823-5p
- hsa-miR-10a-5p
- hsa-miR-340-5p
- hsa-miR-4700-3p
- hsa-miR-6720-3p
- hsa-miR-759
- hsa-miR-622
- hsa-miR-4433a-3p
- hsa-miR-3074-5p
- hsa-miR-6780b-5p
- hsa-miR-192-3p
- hsa-miR-30a-3p
- hsa-miR-142-5p
- hsa-miR-4762-5p
- hsa-miR-6847-5p
- hsa-miR-3928-3p
- hsa-miR-511-3p
- hsa-miR-335-5p
- hsa-miR-1538
- hsa-miR-4776-3p
- hsa-miR-1260b
- hsa-miR-4307
- hsa-miR-4533
- hsa-miR-24-3p
- hsa-miR-873-5p
- hsa-miR-4477a
- hsa-miR-4725-3p
- hsa-miR-26a-5p
- hsa-miR-4645-3p
- hsa-miR-4722-5p
- hsa-miR-4733-5p
- hsa-miR-492
- hsa-miR-7152-5p
- hsa-miR-6509-3p
- hsa-miR-6750-5p
- hsa-miR-6511b-5p
- hsa-miR-4436b-5p
- hsa-miR-3915
- hsa-miR-1286
- hsa-miR-3133
- hsa-miR-26b-5p
- hsa-miR-576-5p
- hsa-miR-4257
- hsa-miR-125a-3p
- hsa-miR-1183
- hsa-miR-1208
- hsa-miR-552-3p
- hsa-miR-6807-5p
- hsa-miR-5692a
- hsa-miR-186-5p
- hsa-miR-766-5p
- hsa-miR-6811-5p
- hsa-miR-4311
- hsa-miR-92a-3p
- hsa-miR-32-3p
- hsa-miR-1266-3p
- hsa-miR-877-3p
